# ventral spinal cord development (GO:0021517)

Organism: Danio rerio
Source: FishEnrichr library GO Biological Process GeneRIF
Set type: genes linked to the term through PubMed papers that mention both

Genes (13):
- vangl2 (VANGL planar cell polarity protein 2)
- gjd2b (gap junction protein delta 2b)
- klf7a (KLF transcription factor 7a)
- sulf1 (sulfatase 1)
- avpr1aa (arginine vasopressin receptor 1Aa)
- ptf1a (pancreas associated transcription factor 1a)
- lhx3 (LIM homeobox 3)
- lhx4 (LIM homeobox 4)
- fzd3a (frizzled class receptor 3a)
- scrib (scribble planar cell polarity protein)
- shha (sonic hedgehog signaling molecule a)
- klf6a (KLF transcription factor 6a)
- avpr1ab (arginine vasopressin receptor 1Ab)
